# cell gliding

Organism: Mus musculus
Source: Gene Ontology annotations
Aspect: biological process
Evidence codes: IMP mutant phenotype

Cell motility that results in the smooth movement of a cell along a solid surface.

Genes annotated directly (1):
- Myo1g (myosin IG): acts upstream of or within, IMP (occurs in B cell) PMID:24310084

Identifier: GO:0071976
Synonyms: cell gliding motility
Parent terms: is a cell motility
